Gene set: embryonic morphology defective early emb WBPhenotype:0001135
Species: Caenorhabditis elegans
Database: WormEnrichr library Phenotypes WormBase 2018
Set type: genes associated with a phenotype

Genes (9):
cyk-3, atg-18, spe-9, rab-7, stip-1, tat-5, unc-51, W03C9.5, lgg-1
